Organism: Homo sapiens
Source: Enrichr library DepMap WG CRISPR Screens Broad CellLines 2019
Set type: genes whose CRISPR knockout reduces the fitness of a cancer cell line
Resource: https://depmap.org/

Genes (477):
NSUN4, FXR1, GPI, CELF2, GON4L, SGCE, GCSH, ACTR5, SMG8, HMBS, UXS1, SOX15, BPTF, PRKCSH, H2BC18, ZZEF1, PXN, HNRNPA2B1, COX4I1, OTUB1, SFR1, PA2G4, GLRX3, DDX28, NAV1,
MEN1, NDUFV2, ATP5PB, RABEP1, PPM1G, ITGAV, TFAP4, SRD5A3, FAM117B, TRIT1, SLC25A19, TAF5L, KIF2C, CCDC144NL, NDUFB9, SLC30A9, IBA57, METTL23, PDS5A, SLC2A1, CMIP, BTBD9, MZF1, PTAR1, SHPRH,
DIDO1, GRM1, C16orf86, UBE2S, PPP1CC, PRR12, RPUSD4, MAPRE1, RABL2B, MDM2, PRR7, TWF1, ITGB5, MARCHF5, NDUFS3, KIF18B, KRT17, FLII, POFUT1, CEP152, SOX10, OR4N2, PIGS, TAF4, RAB11A,
COG7, LST1, TRMT10C, NOA1, TEKT2, CHD2, ELOF1, POLE3, DROSHA, NDUFAF1, AMY2A, RSU1, ASF1B, JTB, NAA40, MT2A, TM2D2, GNG13, TSC22D2, CA7, FRG1, ACTG1, MRM3, NDUFV1, GFM2,
SCO2, KCTD10, PRRC2C, CD2BP2, NCLN, DPH1, ACTR3, EXOC2, CCDC106, MTG1, RAB35, ACD, DPPA2, NDUFB5, NUBPL, AKIRIN1, DNAJC13, CCP110, LGALS9B, NGRN, CDCA3, OGDH, COX6A1, TAPT1, CHD1,
XRCC1, DPPA5, SDHAF1, NSD1, SAP130, NDUFAF4, VPS37C, LYRM2, LURAP1, PSMF1, C19orf38, TXNDC17, MAN1A2, YJEFN3, ILK, PARN, TMEM242, TADA1, BRAT1, CS, ATMIN, SMUG1, DNAJC19, TAF3, REEP1,
MRPL24, AHCYL1, PALM3, GOLGA6L10, GANAB, NFIB, ATG16L2, C3orf38, SPRED3, TRIP12, NIPBL, CDRT15P3, HCN2, EAPP, CIT, LYRM7, SPDYE1, MIB1, SH3RF2, SUZ12, PDE12, H1-4, RHPN1, SUCO, FNDC10,
HRAS, VPS54, UQCC2, COG6, MRPL23, MRPS28, ATP6V0D1, MSL1, NDUFS6, DNAJA1, CAD, MRPL37, TRAF2, AHRR, CLK2, NDUFS8, MSRB1, C8orf33, UCHL5, CHCHD3, MALSU1, GTPBP10, QRICH1, ZSWIM7, CLCC1,
CLPS, YPEL1, KHDRBS1, PAGR1, PSPC1, ABT1, KRTAP15-1, LLPH, CABIN1, SCO1, ANKRD17, MOK, UBE2Q1, GAB2, H3C2, MICOS13, NDUFA9, GATC, WDR88, WDR83OS, NDUFB3, C19orf25, MAPK6, OSBP, TRIM49C,
H2BC12, CPAMD8, ZNF133, PSME3, MLH1, POLQ, GTF2F1, MECR, PCED1B, CHTOP, RHEB, ARMC5, DDRGK1, ERBB4, SEPHS1, TEPSIN, PEF1, SLC35E2A, DARS2, MRPL58, PDCL, COX11, BRPF1, ELOA, INS,
PABIR1, FASTKD4, DDX39B, TIMMDC1, MRM2, MTERF4, DNAJB6, KRTAP4-7, TM9SF2, RPL13A, CLUH, ABCG1, OGFR, TOX4, MTRF1L, ARSA, CASC3, NDUFA10, SLC4A5, CAMLG, TRIP13, MTRNR2L6, ARPC2, EAF1, FLOT1,
TAF12, DPM3, ZC3H3, EPC1, RBM33, CDK4, FOXL2, PGBDF, RBFOX2, TLCD1, KIF22, HJV, UQCC1, ELMO2, ZNF33B, GAD1, NDUFB2, EHMT1, KLF5, CHTF18, SLC31A1, SHC1, TMEM240, BCL9L, COX18,
POGLUT1, MRPL46, CENPF, BET1, LEMD2, CDS2, SPAG7, PIAS1, ADNP, PTP4A1, CARS2, RTN4IP1, COA5, SREK1, MMP17, VPS72, EHMT2, GET4, COX19, ERBB2, TUSC2, CRK, SFTPB, IDE, PTCD1,
CCDC78, MAML1, MGAT1, FEM1A, FCGR1BP, HOXD13, BACC1, LIMS1, OBP2A, FZR1, IWS1, LIN54, OGA, DIAPH3, CCDC12, SRSF4, DHX38, PUM1, HEY1, NCSTN, TTF1, NDUFS1, LCN10, UNK, CTC1,
UQCC3, IGF2, TREML2, TM7SF2, TAF6L, NDUFAF7, LTB4R2, MEAF6, ZNF335, CWC25, USE1, COA3, STN1, TMEM190, NPM3, ZNHIT1, FGFR1, COX6B1, NFYA, VPS39, EPC2, DDX19B, PALB2, FOXRED1, NDUFA5,
TLK2, ADCY3, UPF3A, FOXC2, DDN, PCNT, COA6, UQCR10, ADAT3, SUDS3, DPH2, CCNE1, NR0B2, PRPF39, NPIPB6, MRPS17, FDX1, CHD8, TADA2B, PUS1, GPR137C, INTS12, MGA, PAXIP1, COMMD5,
COQ7, BOLA2, PSENEN, PHIP, NDUFC1, RAB26, EP300, ESRRA, PDSS2, NDUFC2, KRAS, INO80B, SSH2, GGNBP2, NME6, NDUFB7, HAX1, RPUSD3, KDM4A, SSR2, DMKN, SLC38A2, HIGD2A, RNF123, EED,
SLBP, TEAD3, H4C12, UBAP2L, FAM219A, RPIA, USP35, SIVA1, RBSN, DAXX, UBQLN1, NUFIP1, ATP5PO, CLTB, RAPGEF2, LIG3, COA1, ATP1B3, UMPS, MRPL48, CCDC144A, PFDN4, TMT1A, LENG1, ATP5PF,
FECH, POLG, ZBTB7A, HOMER3, RBPJ, KCNK4, IFRD2, RFWD3, SLC35D1, LAMTOR1, SLC25A25, ASS1, CHD7, PPIAL4D, RDM1, CHP1, REST, NDUFAF6, LIAS, MCAT, EGLN2, WIZ, WT1, SLC25A28, POLR1G,
CPNE6, UBIAD1

Set: BIN-67
